PPARA (peroxisome proliferator activated receptor alpha)
Homo sapiens, GTRD 20.06

Method: at least one ChIP-seq meta-cluster of the factor in the promoter, -1000 to +100 bp from the transcription start site

Bound genes (77):
ENSG00000258529 DDX42 ZSCAN21 NFE2L2 POLR3G PEX1 HECTD4 UBE2N ALKBH2 CUL1 MIR4449 IL23A ENSG00000225513 GRK6 ENSG00000258325 PPIA RBSN NAGLU DENND4A ARHGDIG AP000936.1 H1-9P TP53BP1 YAF2 TMEM268
RBM18 SLC25A3 MIR4434 RPS14 KIF23-AS1 LINC03065 ENSG00000244879 BICD1 NCKAP5L CAPZA2 ZNF622 KIAA1191 ATP6V1F NME1-NME2 CAPRIN2 IRAK4 CARD8 AGPS-DT HMGB3P22 ENSG00000251284 SIRT6 DANCR RAB11A CFAP68 OAZ2
FDXACB1 BCL2L13 ZNF770 FCF1 PAN2 BICD1-AS1 CALU TEAD1 CYP51A1 ERC1 PPHLN1 LPCAT4 ENSG00000279048 A2M-AS1 SIK3 PAPLN TRPM7 STK11 NFIX SLC9B1 ENSG00000266929 SAP30BP-AS1 HNMT ITFG2-AS1 FANCD2
TEF NME1
